# mmu-miR-743a-5p

Organism: Mus musculus
Source: DIANA-TarBase v9

Targets supported by HITS-CLIP (1):
- Klhdc10 (kelch domain containing 10)
